Organism: Homo sapiens
Source: ChIP-Atlas target genes
Method: ChIP-seq peaks within 1 kb of the transcription start site, averaged over public experiments; at most 1,000 genes are listed

Genes ranked by mean peak score (306):
ATF4, MAT2A, RPL3, NPAS4, GADD45B, STAT6, CASC3, P4HB, XKR6, CTDSP2, HTR5A, BMAL1, JPT1, MPND, ARID4A, HPS3, IQSEC3, GSTA4, RPF1, NASP, AP3M2, POLR3D, CALM1, UBE3C, NPM1,
DOLPP1, PPP5D1P, CALM3, COL6A1, SPDYE14, SPDYE10, UBC, ALKBH3, PDE4A, ZNF773, CYP4F11, IER5, HM13, TEX19, CXXC1, CCDC124, NR3C1, PRDX1, CNOT1, GPR137, ZFP36, SEPHS2, CPPED1, GTF3C3, CPLX2,
ZNF776, GALM, FEM1A, XKR7, SNX12, GTF2H4, C1orf174, TPRKB, UCKL1, CIRBP, NTNG2, MRPL3, RPS27, RAB37, USP17L5, USP17L30, USP17L29, USP17L28, USP17L27, USP17L26, USP17L25, USP17L24, RAB7B, EHD1, BCL9,
SPACA6, WDR36, ASGR2, DCP1A, SRSF7, IFRD2, RPS7, CCDC187, SPRING1, RNFT2, FOXS1, BTN2A2, ARSA, CD300A, PRKCSH, ODAD3, PCID2, CUL4A, VPS52, RPS18, ARMCX2, SELL, COQ8B, ZNF471, NRSN2,
FGD3, EIF1AD, BANF1, SNRPB2, UBE2QL1, PEMT, ZNF527, HES1, CCAR2, CCDC174, ZNF565, ZNF146, PCSK1N, HSPA2, RASD2, NGDN, PTPRU, MDGA1, GTF2H2C_2, GTF2H2, CIC, BANP, NOP53, TMEM98, TMEM114,
PRLH, ADGRG1, TOMM40L, RRM1, CATSPERG, STX16, ZNF71, SLC20A1, SETDB2, CAB39L, ZNF829, ZNF568, TRAF7, ELF3, HEXIM1, ACTN2, SST, MECOM, CITED2, ALG10B, NECTIN2, FOXK1, ESPNL, PGP, H2BC12,
H2AC12, SSBP1, GOLGA3, NFASC, SKA2, PRR11, COX16, CDK5RAP2, BOD1, ZNF566, WASF2, MED23, ZBTB4, SLX4IP, POLR2A, NUF2, FGGY, ZNF420, SLC39A3, CALCOCO1, PCP4L1, CHGB, ZNF383, SEC62, CLU,
ATP1B2, HOXB13, ZNF260, TPGS1, BTG1, LRFN3, CDH24, AHR, RAB5B, VPS35L, CSTF2T, CHGA, BRD7, OBSL1, INHA, IFTAP, HAP1, BTN3A2, RBFOX2, HPCA, TNC, RHOB, FLYWCH1, ZNF358, SEC22B,
HACD2, PRR14, MPZL3, CRADD, LINGO1, CHAC1, SLC35A4, APBB3, KLHL20, SCYL3, ERRFI1, CPNE4, TCP11L1, CELSR3, UQCRH, LRRC41, WDR7, LCTL, POLR2J3, NTSR2, C2CD2, SLCO4C1, ZMYM4, ZFP37, MTRFR,
TOR1A, PXMP4, PRPSAP1, IRX3, EHBP1, WDR11, DNMT3A, ALG10, NDUFB3, MRPL54, MC5R, HYCC2, APBA3, GLIPR1L2, ADAMTS10, USP30, ATF3, MEIS3, LMTK3, DDX23, LEMD2, TM9SF4, SLC35E2A, NDUFS7, H2BC8,
H2AC8, TSLIG3B, DRG2, PSMB5, ZSCAN22, NOLC1, POFUT3, CEP192, KDM3A, APOBEC3A_B, APOBEC3A, ZBTB14, RARS1, RNF216, IDS, OPRM1, SFSWAP, RPL28, USF1, PDE4C, WSCD1, TTI2, SLCO5A1, WDR74, OPN4,
DPF1, BMS1, TUBA1C, COXFA4, VPS29, RAD9B, SZRD1, MIS18BP1, PLK5, IFNAR1, ZYG11B, ZMYM2, CASP7, EBI3, C1orf74, TBXA2R, QRICH1, TNFSF9, C2CD5, PAFAH2, NOD2, TSSC4, HAPLN4, AP3B1, NSG2,
KISS1, TSC22D3, NFIX, NCBP2L, OCA2, STYK1

Factor: ZNF114 (zinc finger protein 114)
